Gene set: PMC8351524-CTM2-11-e522-s024.docx-0-REST_REST
Species: Homo sapiens
Database: Harmonizome dataset Rummagene Transcription Factor Associations 2026
Study: PMC8351524
Set type: transcription factor
Association: gene-transcription factor associations from automated text-mining of biomedical literature
Measurement: association by text-mining

Genes (93):
- TNFRSF1A (TNF receptor superfamily member 1A)
- LONP2 (lon peptidase 2, peroxisomal)
- PIK3R3 (phosphoinositide-3-kinase regulatory subunit 3)
- ORMDL1 (ORMDL sphingolipid biosynthesis regulator 1)
- BRCA1 (BRCA1 DNA repair associated)
- RXRA (retinoid X receptor alpha)
- MTMR4 (myotubularin related protein 4)
- CCKBR (cholecystokinin B receptor)
- NCOA1 (nuclear receptor coactivator 1)
- RORA (RAR related orphan receptor A)
- P2RY12 (purinergic receptor P2Y12)
- SP1 (Sp1 transcription factor)
- NSMAF (neutral sphingomyelinase activation associated factor)
- ADIPOQ (adiponectin, C1Q and collagen domain containing)
- ZP3 (zona pellucida glycoprotein 3)
- CCL19 (C-C motif chemokine ligand 19)
- ELOVL6 (ELOVL fatty acid elongase 6)
- SOCS6 (suppressor of cytokine signaling 6)
- AKR1C3 (aldo-keto reductase family 1 member C3)
- BMP2 (bone morphogenetic protein 2)
- SREBF2 (sterol regulatory element binding transcription factor 2)
- VDR (vitamin D receptor)
- KLF4 (KLF transcription factor 4)
- NOD2 (nucleotide binding oligomerization domain containing 2)
- MTMR1 (myotubularin related protein 1)
- ADIPOR2 (adiponectin receptor 2)
- MTMR3 (myotubularin related protein 3)
- TXNRD1 (thioredoxin reductase 1)
- LMF1 (lipase maturation factor 1)
- C3 (complement C3)
- FAM3A (FAM3 metabolism regulating signaling molecule A)
- SC5D (sterol-C5-desaturase)
- BCL11B (BCL11 transcription factor B)
- DGKZ (diacylglycerol kinase zeta)
- RGN (regucalcin)
- MTMR9 (myotubularin related protein 9)
- TBL1XR1 (TBL1X/Y related 1)
- CCL21 (C-C motif chemokine ligand 21)
- CCDC3 (coiled-coil domain containing 3)
- CAPN2 (calpain 2)
- TM7SF2 (transmembrane 7 superfamily member 2)
- LPCAT1 (lysophosphatidylcholine acyltransferase 1)
- SLC45A3 (solute carrier family 45 member 3)
- CEACAM1 (CEA cell adhesion molecule 1)
- HDAC3 (histone deacetylase 3)
- TSPO (translocator protein)
- PLPP1 (phospholipid phosphatase 1)
- CAV1 (caveolin 1)
- SOCS2 (suppressor of cytokine signaling 2)
- PEX11A (peroxisomal biogenesis factor 11 alpha)
- SNAI1 (snail family transcriptional repressor 1)
- SMARCD3 (SWI/SNF related BAF chromatin remodeling complex subunit D3)
- HELZ2 (helicase with zinc finger 2)
- NR1H2 (nuclear receptor subfamily 1 group H member 2)
- STAR (steroidogenic acute regulatory protein)
- SQLE (squalene epoxidase)
- MBTPS1 (membrane bound transcription factor peptidase, site 1)
- SOD1 (superoxide dismutase 1)
- VAV2 (vav guanine nucleotide exchange factor 2)
- SNCA (synuclein alpha)
- SRC (SRC proto-oncogene, non-receptor tyrosine kinase)
- PLA2G6 (phospholipase A2 group VI)
- BMP5 (bone morphogenetic protein 5)
- NR4A3 (nuclear receptor subfamily 4 group A member 3)
- STAT5B (signal transducer and activator of transcription 5B)
- CHD9 (chromodomain helicase DNA binding protein 9)
- SLA2 (Src like adaptor 2)
- CD19 (CD19 molecule)
- TNF (tumor necrosis factor)
- SNAI2 (snail family transcriptional repressor 2)
- SULT2A1 (sulfotransferase family 2A member 1)
- SOCS1 (suppressor of cytokine signaling 1)
- BMP6 (bone morphogenetic protein 6)
- PANK2 (pantothenate kinase 2)
- ELOVL5 (ELOVL fatty acid elongase 5)
- SF1 (splicing factor 1)
- PSAPL1 (prosaposin like 1)
- THRSP (thyroid hormone responsive)
- TEK (TEK receptor tyrosine kinase)
- TBL1X (transducin beta like 1 X-linked)
- MTMR2 (myotubularin related protein 2)
- OPA3 (outer mitochondrial membrane lipid metabolism regulator OPA3)
- SCD (stearoyl-CoA desaturase)
- SMPD2 (sphingomyelin phosphodiesterase 2)
- DGAT2 (diacylglycerol O-acyltransferase 2)
- SOCS3 (suppressor of cytokine signaling 3)
- SREBF1 (sterol regulatory element binding transcription factor 1)
- RORC (RAR related orphan receptor C)
- TGFB1 (transforming growth factor beta 1)
- ARV1 (ARV1 fatty acid homeostasis modulator)
- EDF1 (endothelial differentiation related factor 1)
- TWIST1 (twist family bHLH transcription factor 1)
- IRS2 (insulin receptor substrate 2)
